Organism: Homo sapiens
Source: Harmonizome dataset TargetScan Predicted Conserved microRNA Targets
Set type: microRNA
Association: target gene-microRNA associations predicted using conserved miRNA seed sequences
Measurement: association by computational motif search

Genes (59):
TADA1, RPS6KA6, AXL, AFG2A, ARG2, TAOK1, MYH7B, COA5, PLEKHS1, CCNO, CIT, GIGYF1, IRX2, SMARCD1, PGBD5, WDR81, SMCO4, UGGT1, HEXIM1, COL1A1, CTSV, CACNA1E, ARMC1, FAT2, KSR2,
MBTPS2, GSPT1, TMEM135, GPHN, SPOPL, MTX3, GLG1, ZNF704, PDE4C, PALM2AKAP2, CALM1, HDLBP, KDM1B, TSC22D3, ATP1B4, TET3, MDGA1, SIKE1, RAB2A, HIF1AN, BABAM2, PCDH19, NKD1, LPGAT1, IQSEC1,
DPYSL5, GOSR2, SPTB, GRIN1, COL19A1, SCUBE3, NFIB, CBX5, VPS53

Gene set: hsa-miR-4800-5p
Link: http://www.targetscan.org/cgi-bin/targetscan/vert_70/targetscan.cgi?mirg=hsa-miR-4800-5p
